Set: 19047173-tableS2
Species: Homo sapiens
Database: Enrichr library GeneSigDB
Study: PMID:19047173
Set type: gene signatures transcribed from tables of published papers
Resource: https://pubmed.ncbi.nlm.nih.gov/22110038/

Genes (63):
ALDH4A1 AP2A2 BAIAP2 BDKRB1 BTG2 CDC14B CDH11 CEP170B CIAPIN1 COL15A1 CYREN DBI DBP DCXR DST DZIP1 EIF3B ENTREP1 FAAP100 FBXO11 FMO1 FN1 FRAT2 GADD45G GPR34
GSTT1 HDDC2 HGD ITGB5 JUND KAT8 LILRA6 LTB4R MCL1 MT1HL1 NMT2 NR4A3 PARP2 PPP1R12A PRKAR2B PRPF19 RAB27A REPS2 RNF41 RP11-428C6.1 RPL39L RPLP2 RPS14 SDC2 SGSH
SLC4A1AP SNOMBII-202 SOD2 TBC1D31 TNNI3K TOMM7 TOP3A TRAPPC13 TRIM33 UGT8 USPL1 Z99127.2 ZNF84
